Gene set: SKIN FIBROBLAST
Species: Homo sapiens
Database: Enrichr library TISSUES Curated 2025
Set type: genes or proteins expressed in a tissue or cell type
Resource: https://tissues.jensenlab.org/Search

Genes (24):
CCL13, ENPP1, HERPUD1, BMPR2, AP3M1, LOXL1, PLOD2, HR, GALC, SLC29A3, ERLN, CFLAR, COL3A1, PCCB, PAN3, AKR1C1, COQ5, ZBTB7B, EEF1B2, TCF7L2, INSR, GLTP, EEF1D, ACAD8
